Organism: Aspergillus nidulans FGSC A4
Source: Gene Ontology annotations
Aspect: molecular function
Evidence codes: IBA biological aspect of ancestor; IEA electronic annotation; IMP mutant phenotype

Genes annotated directly (4):
- ANIA_08792 (uncharacterized protein): enables, IEA
- ANIA_00240: enables, IMP PMID:4591946; IBA; IEA
- ANIA_09443 (uncharacterized protein): enables, IBA
- ANIA_06113 (uncharacterized protein): enables, IBA

GO term: transaldolase activity
Catalysis of the reaction: sedoheptulose 7-phosphate + D-glyceraldehyde 3-phosphate = D-erythrose 4-phosphate + D-fructose 6-phosphate.
Identifier: GO:0004801
Synonyms: sedoheptulose-7-phosphate:D-glyceraldehyde-3-phosphate glyceronetransferase activity
Parent terms: is a transketolase or transaldolase activity
